# PMC4597608-12979 2015 42 MOESM2 ESM.xls-up Q2 Vs Q4-Unnamed 13

Organism: Homo sapiens
Source: Enrichr library Rummagene signatures
Set type: gene sets mined from supplementary tables of open-access papers
Resource: https://rummagene.com/

Labelled up (412):
KMT2C TMEM165 GOLGA4 YTHDF2 PCNX2 CHN1 CDC14C ASAP2 SPAG9 DPP8 NOL10 MYO19 ANXA2P2 AOPEP NUP98 SEC24B CSNK1G1 NXN PAPPA STXBP5 DNAJC7 NCOA6 KHDC4 FANCA PGPEP1
KLHDC10 ZNF521 SNX27 CTPS1 SCRIB HM13 LIG1 BBS1 BABAM1 CLIP1 NUP35 RBM5 ACSS3 HPS5 SMAD2 TANK HIPK3 ANKLE2 TSC2 BMP2K PPP6R3 SYNE1 SNX25 ERN1 ANKHD1-EIF4EBP3
THADA ADAMTS19 TSG101 VASP UXS1 MEIS3P1 ELP6 NEMF CUX1 MTCH2 TJP1 TBC1D12 SPECC1 SLC9D1 ACOT9 JADE1 PLPP1 L3MBTL4 NBEA ZDHHC4 GBF1 GNAQ GAPDH SDHAF2 SMARCC1
ITGA1 PARP4 PITPNA METTL3 ANKRD26 SETD5 PRELID3A CASP9 SLC15A4 MYH14 EML5 TBCD PRDM10 MLH3 ERC1 CAPZA1 SARS2 DDX31 NUDT9 CDC14B FNIP1 CANX GCAT ARID1A ARID1B
TP63 CPNE1 PRRC2C PRKDC FBL MEIS1 CD44 ARMH3 RBM6 ELOC DBNL TOM1L1 KCNH1 MEIS3P2 ETNK1 ERBB2 IDS RBPMS GRK3 DCAF1 OAT COP1 IARS1 IL4R SLC45A4
PIK3C3 BCAS3 BTBD7 SCARB1 GSAP AGO3 CDC123 PCNX1 RAVER2 RPL27A PPM1D TBCK QSER1 CACHD1 NUCLEOLIN BLTP3A XPO1 FADS2 RASSF8 ATP13A1 ATP2A3 CREB5 TRIM24 RNF121 CSPP1
PAN3 RNPEP ASCC3 NUP160 SFT2D2 MAPKAPK3 ZYG11A RAB2A PCCA SEC23A ACOXL ARHGEF28 ATG7 CCDC57 UBP1 CPT1C USP6 TBC1D23 DONSON AMBRA1 ARHGEF12 MAT2A DHTKD1 ADIPOR2 UBE2K
ADGRA3 ETFA NUP54 LPIN1 TRAM2 NTRK3 HECW1 CDK14 ZNF236 PDHX ANXA7 PRKAR1B BTBD9 HSDL2 GGT7 KDM4B AACS BZW2 SCYL2 CAPN2 RBBP8 ANKHD1 FBXW11 PTPRE SSBP3
DYNC2H1 DHRSX ZBTB35 CSE1L MAP3K4 MNMIP1 NFXL1 DNAJB6 OTUD7A REXO4 TIMELESS TNPO3 CCDC126 PRDX3 ZMYM4 AARS1 INTS4 RERE PIGP HERC4 FASTKD1 PHF13 OCA2 USP11 HIRA
CELF1 G3BP1 SPIDR RNF13 DGCR8 SNX7 FANCI ELF4 USP32 TIMM23B TBC1D19 TMEM230 ATXN2 SEMA4B SKA3 PCYT2 SF1 GRID2 ZRANB1 TIMM23 HAUS6 PPP2R5A AGFG1 RNF24 HOOK3
UTP4 FNDC3B PKM MEMO1 ETF1 MTHFD1L INPP4B STK39 UGGT2 USP36 CEP95 ARNT2 NUP214 TAF1 ZUP1 TMEM209 MBTPS2 DDX21 MYO9B CRIM1 PTPRG BARD1 ZNF512 MTREX FANCL
CIZ1 BACH2 GPI ZFAT ARL6IP6 LCOR PIKFYVE CEP128 AGAP1 ATP6V0A1 SATB2 STK3 TCF25 DOCK11 GNB1 NBAS WDR37 ASAP1 SANBR KLC1 LTBP4 POLA2 TNS4 MAPDA MAN1A2
ERI3 TRAPPC10 DAGLB TPRA1 SLBP BNC2 NCAPD3 BRF1 RC3H2 PTPDC1 DCLK2 MTOR CCDC50 SNX19 TMX1 DHDDS ANKRD44 ERMP1 TANC1 SLC30A6 WAPL EIF2S2 TLCD4 TTC38 PTK2
ZFHX4 TADA2A IGF2BP2 SLC31A1 USP45 TATDN3 HIP1 YEATS2 LRRK2 WWC2 FBXL18 AFF3 TRRAP RPL29 GARIN1A WDHD1 JPT1 RAB40C GRHL2 PPP3CB OCRL RRP12 MID1 CD99L2 ATE1
PTBP3 ATP9A GLI1 SPARC NCKAP1 NUP88 SENP6 SEC24A NFATC2IP ANXA2 DROSHA LTBP1 TAF1L CTBP2 PPA2 PSEN2 TM7SF3 ZBTB46 LIN52 FBXO42 PDE4D DLC1 ANAPC7 PI4KA BCR
MEIS3 CPT1A RABGGTA MSH3 EIF4B MTRF1 LRRFIP2 NFX1 ITFG2 WDFY3 HERPUD2 MYO1C LAPTM4B PCSK6 ABAT ILF2 CTTN ZBTB8B WDR59 LDLR SPG7 TLK2 PTGR1 NRF1 DNA2
LRCH3 SLC33A1 VPS13D MARCHF1 ICMT HP1BP3 DENND4A LMTK2 SEMA6A SPPL3 ASH1L PACS2

Study: PMC4597608
